PMC9556788-mmc2.xlsx-DEGs In Con Vs HS-Gene Symbol MAP3K14
Homo sapiens, Enrichr library Rummagene kinases

Study: PMC9556788
Set type: gene sets mined from supplementary tables of open-access papers
Resource: https://rummagene.com/

Genes (308):
NCKAP1, KIF21A, SPRED2, TNRC18, PAMR1, ARHGAP5, SLC3A1, ATP10B, TBX3, SARS2, STAM2, ACE2, SLC5A1, ABHD2, FRMD4B, SMIM19, C1QA, ZNF646, OPTN, DAAM1, CYCS, PTGES, SLC35A3, CYP4F3, MAL2,
ERAP1, PRKAR2A, WDR90, LIPH, HBD, EPHA2, MROH6, HK3, PDCD10, SEMA5A, ADAM23, KAT2A, ANGPTL4, DDX11L8, LRIG3, BLTP3A, INSIG1, WDR7, EPHB2, PFAS, ZNF692, AREG, CXCL14, ABI3BP, SLC9A2,
MGP, SCUBE1, SLC25A25, RHOU, EPG5, TPM4, TGM2, UGT1A6, SLC2A2, AQP7P3, SLC35D1, PEDS1-UBE2V1, GZMA, ERBIN, GFPT1, CHRNB1, ARL14, HEPH, SLC26A3, TCOF1, LARGE2, AKAP9, SLC15A1, SLC3A2, ENTPD7,
ZNF605, FGF11, ARID4B, EARS2, RXRG, TMF1, COQ10B, BMP1, USP2, PSD3, NOCT, TNFSF15, FBLN1, RPRML, ITGB3, FGFBP1, KRT20, SYT12, PLD1, SOD3, PHLDA2, CEP131, C1QB, EDN1, ACRBP,
ADAMTS12, IL6ST, TBC1D23, ABCA1, GDA, RCN3, C4A, MYBBP1A, SLC30A4, MGAT4A, EEF1D, KRT4, KCNT2, RNF152, ARHGAP39, SLC46A3, SI, CDHR1, TMEM236, DPP4, APC, F2RL2, SESN2, SLC28A3, EXOC5,
TRMT1, MAFF, GPAT3, C9, DDX3X, GLRX, ITGB8, C4B, ACY1, FBXL16, SELENOI, MOB1B, GZMH, LRRC19, SLC13A1, LAMP2, IRAG1, MMP3, GGT5, CCDC86, GGH, COL17A1, ZNF638, KLHL13, BMP5,
HKDC1, CASP3, C4B_2, SOCS4, CDKN2A, AQP7B, ULK2, MMP1, CAST, BACH1, COMT, RALGAPB, MTTP, ROCK1, THBS1, TDP2, ENTPD5, YBX3, NOS1, PEDS1, APOBEC1, PALS1, SLC49A4, AQP7, ETV3,
SELENBP1, ABHD3, CFP, HCN3, PIGR, SYT2, ATP11B, SNRK, KLF4, DDX12P, ALPI, CIAO3, CXADR, KRAS, GPCPD1, PODN, COL11A2, ITM2C, LCORL, TMEM106B, NDFIP2, DENND4C, FA2H, FST, NCCRP1,
CCDC186, RASEF, FAM13B, CACNA1E, CYGB, RASGRF1, GMFB, AQP3, PDF, ALDOC, CDS1, PLA2G4A, SLIT1, A4GNT, PTPRG, HSD11B2, TMIGD1, CDH17, AHCYL2, TNFRSF17, HIGD1A, MEP1A, PIP5K1B, PRODH2, PDE5A,
ABCC2, ALPP, NUDT12, CDCA7, LRATD1, NT5E, GPD2, FCRL6, DOCK7, NRIP1, LMBRD2, BMP3, ELMOD2, HAUS5, PLLP, CAMK2G, ERCC6L2, MEP1B, NME8, RGS5, PLK3, CASP8, SLC23A2, LHFPL2, A2M,
DIP2B, ABCB1, MTMR7, MAB21L3, LCAT, HSPBP1, OAZ3, BHLHE40, NME3, FN1, FHL2, ABHD5, FBN1, ANO6, ADAMDEC1, SELL, HBB, DDX11, KCNK5, KIF12, CLTC, CLDN4, TSPAN7, VSTM4, P3H1,
MAPK6, GZMB, ABL2, PLAU, ZNF24, TGIF1, KIF1B, CYP27B1, MAP3K2, SLC1A5, PPA1, ALPG, SPG11, TMBIM4, PSRC1, TTLL6, PJA2, EDEM3, UACA, NUAK2, CDKN2B, NR1H4, SLC25A12, SLITRK6, ACKR4,
PPP1R15A, SCML2, AMN, NABP1, SLC6A3, PNMA1, CERT1, SLC39A14
